GO term: histone methyltransferase complex
Species: Macaca mulatta
Database: Gene Ontology annotations
Description: A multimeric complex that is able to catalyze the addition of methyl groups to histone proteins.
Identifier: GO:0035097
Parent terms: is a methyltransferase complex; is a nuclear protein-containing complex; part of nucleoplasm
Child terms with annotated genes: ESC/E(Z) complex (16); MLL1/2 complex (31); MLL3/4 complex (12); Set1C/COMPASS complex (16)
Aspect: cellular component
Evidence codes: IBA biological aspect of ancestor; IEA electronic annotation

Genes annotated directly (5):
- HCFC1 (host cell factor C1): part of, IBA
- HCFC2 (host cell factor C2): part of, IBA
- KMT2A (lysine methyltransferase 2A): part of, IBA; IEA
- KMT2B (lysine methyltransferase 2B): part of, IBA; IEA
- ZNF335 (zinc finger protein 335): colocalizes with, IEA

Genes annotated directly: part of, IEA (21):
- RBBP5 (RB binding protein 5, histone lysine methyltransferase complex subunit)
- SETD1B (SET domain containing 1B, histone lysine methyltransferase)
- JARID2 (jumonji and AT-rich interaction domain containing 2)
- TRMT112 (tRNA methyltransferase activator subunit 11-2)
- DPY30 (dpy-30 histone methyltransferase complex regulatory subunit)
- CBX5 (chromobox 5)
- CXXC1 (CXXC finger protein 1)
- NCOA6 (nuclear receptor coactivator 6)
- HEMK2 (HemK methyltransferase 2, ETF1 glutamine and histone H4 lysine)
- PAXIP1 (PAX interacting protein 1)
- PRMT5 (protein arginine methyltransferase 5)
- WDR82 (WD repeat domain 82)
- KDM6A (lysine demethylase 6A)
- ASH2L (ASH2 like, histone lysine methyltransferase complex subunit)
- MEN1 (menin 1)
- KMT2D (lysine methyltransferase 2D)
- RCOR1 (REST corepressor 1)
- WDR5 (WD repeat domain 5)
- KDM1A (lysine demethylase 1A)
- KMT2C (lysine methyltransferase 2C)
- PAGR1 (PAXIP1 associated glutamate rich protein 1)

Further genes annotated to more specific terms (46):
- AEBP2 (AE binding protein 2)
- BACC1 (BPTF associated chromatin complex component 1)
- BOD1 (biorientation of chromosomes in cell division 1)
- BOD1L1 (biorientation of chromosomes in cell division 1 like 1)
- CHD8 (chromodomain helicase DNA binding protein 8)
- DIDO1 (death inducer-obliterator 1)
- DNMT3L (DNA methyltransferase 3 like)
- DYDC1 (DPY30 domain containing 1)
- DYDC2 (DPY30 domain containing 2)
- E2F6 (E2F transcription factor 6)
- EED (embryonic ectoderm development)
- EPOP (elongin BC and polycomb repressive complex 2 associated protein)
- EZH1 (enhancer of zeste 1 polycomb repressive complex 2 subunit)
- EZH2 (enhancer of zeste 2 polycomb repressive complex 2 subunit)
- F6RTA2
- HDAC2 (histone deacetylase 2)
- INO80C (INO80 complex subunit C)
- KANSL1 (KAT8 regulatory NSL complex subunit 1)
- KAT8 (lysine acetyltransferase 8)
- KDM6B (lysine demethylase 6B)
- LAS1L (LAS1 like ribosome biogenesis factor)
- LOC697938 (histone-binding protein RBBP4)
- MAX (MYC associated factor X)
- MCRS1 (microspherule protein 1)
- MGA (MAX dimerization protein MGA)
- PELP1 (proline, glutamate and leucine rich protein 1)
- PHF1 (PHD finger protein 1)
- PHF19 (PHD finger protein 19)
- PHF20 (PHD finger protein 20)
- PRPF31 (pre-mRNA processing factor 31)
- RBBP4 (RB binding protein 4, chromatin remodeling factor)
- RBBP7 (RB binding protein 7, chromatin remodeling factor)
- RNF2 (ring finger protein 2)
- RUVBL1 (RuvB like AAA ATPase 1)
- RUVBL2 (RuvB like AAA ATPase 2)
- SENP3 (SUMO specific peptidase 3)
- SETD1A (SET domain containing 1A, histone lysine methyltransferase)
- SIRT1 (sirtuin 1)
- SUZ12 (SUZ12 polycomb repressive complex 2 subunit)
- TAF1 (TATA-box binding protein associated factor 1)
- TAF4 (TATA-box binding protein associated factor 4)
- TAF6 (TATA-box binding protein associated factor 6)
- TAF7 (TATA-box binding protein associated factor 7)
- TEX10 (testis expressed 10)
- TRIM37 (tripartite motif containing 37)
- UTY (ubiquitously transcribed tetratricopeptide repeat containing, Y-linked)
